familial restrictive cardiomyopathy 3
Homo sapiens, Alliance of Genome Resources disease annotations

A restrictive cardiomyopathy that has material basis in heterozygous mutation in the TNNT2 gene on chromosome 1q32.1.

Identifier: DOID:0111427
Synonyms: RCM3; restrictive cardiomyopathy 3
Parent terms: is a restrictive cardiomyopathy
Evidence codes: IAGP association of genotype and phenotype

Associated genes (1):
- TNNT2 (troponin T2, cardiac type): implicated, IAGP
